Phenotype: resistance to phagocytosis: normal
Species: Candida albicans SC5314
Database: Candida Genome Database phenotype annotations
Description: The ability of a pathogen to evade or escape phagocytosis by host cells such as macrophages.

Genes whose perturbation gives this phenotype (5):
- CHK1 (Chk1p): null, homozygous diploid, classical genetics PMID:11796636
- FGR22 (Fgr22p): null, homozygous diploid, classical genetics PMID:16040234
- PLC2 (Plc2p): null, homozygous diploid, classical genetics PMID:16040234
- SAP10 (aspartyl protease SAP10): null, homozygous diploid, classical genetics PMID:21097664
- SAP9 (aspartyl protease): null, homozygous diploid, classical genetics PMID:21097664
